Sleep Apnea, Obstructive
Homo sapiens, DisGeNET, all sources

UMLS: C0520679
Class: Disease or Syndrome

Score 0.3 or more (3):
- EDNRA (endothelin receptor type A)
- EDN1 (endothelin 1)
- ACE (angiotensin I converting enzyme)

Score 0.1 to 0.3 (75):
IL1B IL10 ADORA1 GHSR ABCB1 GHRL BMP2 MTOR SLC18A3 SNAP25 APOE ARCN1 ARRB1 CACNA1A CDH4 CHAT COL2A1 COL6A1 COL13A1 CREBBP CRP DNA2 EP300 FGFR3 GNAI3
H3-3A HRAS IDS IDUA IGF1 IL6 LEP MAP6 MECP2 KMT2A MYO9A NFIX NONO NOTCH2 NT5E PLCB4 PSG5 REN SCN8A SH3BP2 SLC25A1 VAMP1 TNF SLC35A2 PCGF2
ADIPOQ SRCAP POGZ PLCB1 AGTPBP1 AUTS2 AHDC1 REM1 MAGEL2 QRICH1 ASXL2 NGLY1 CPAP CCDC47 SELENON TRPV4 SLC5A7 TRIM8 TSPAN18 SYT2 CCDC162P UNC80 SMCO2 AGRN LINC02770

Score below 0.1, mostly text-mined (402):
HTR2A, LEPR, COPD, VEGFA, SLC6A4, HIF1A, MMP9, NOS3, ACP3, HCRT, CXCL8, REG3A, ASAP2, CLOCK, MRPS30, PAPOLA, PDAP1, TUSC2, CD274, ASAP1, MTPAP, CHI3L1, CYBA, DECR1, CCL2,
TLR4, TXN, AGT, ARSA, BDNF, BGLAP, CAD, CSF2, CST3, CYP2D6, EPO, GPT, LAMC2, LBP, SERPINE1, TLR2, ATP6AP2, SETD2, AGER, ALB, AMY1A, AMY1B, AMY1C, BMAL1, CD40LG,
CHGA, CHIT1, CRY1, DBP, FABP4, GABBR1, GABPA, GSN, NRG1, HMGB1, HMOX1, HP, IFNG, IL4, IL18, IRS1, LGALS3, MIF, NR3C2, NFE2L2, NGF, NOS1, TNFRSF11B, PDCD1, PER1,
PPARG, PTGS2, TSPAN31, SHBG, SOD1, STAT3, TAC1, TGFB1, TPO, VCAM1, VDR, SELENBP1, GRAP2, ADAMTS2, ESM1, PLA2G15, FOXP3, NANS, CCHCR1, ACSS2, RETN, NGB, SESN2, ACCS, IL33,
MIR107, MIR145, MIR34A, STIN2-VNTR, ABCA1, ACP5, ADCYAP1, ADRB3, JAG1, AGTR1, ALDOA, ALOX5, ANGPT1, ANGPT2, ANXA5, APCS, BIRC3, XIAP, BIRC5, APOB, APOH, KLK3, FAS, AR, ATM,
C3, VPS51, CA2, SLC25A20, CALM1, CALM2, CALM3, CAV1, KRIT1, CD19, CD34, CD36, CDKN2A, CDKN2B, CEACAM5, ERCC8, CLU, CCR5, COL3A1, COMT, CPB2, CRK, CRY2, MAPK14, CSF3,
CSH1, CSH2, CSPG4, CTNNB1, DMP1, DYNC1H1, LPAR1, EDNRB, EGF, EGFR, ELAVL2, ELK3, ELN, EPHB1, EREG, ESR1, ESRRA, ETV3, F2R, FOXO3, FLNC, FN1, FPR1, FPR2, FPR3,
GAD1, GAP43, LRRC32, GC, GCG, GCH1, GDNF, GHR, GHRH, GJA1, GJA5, GPD1, NR3C1, GZMB, HAL, HLA-B, HLA-DQB1, HLA-DRB1, HOXD13, HES1, HSPA1A, HSPA1B, HSPA4, HSPA9, HSPG2,
ICAM1, IGFALS, IL2RA, INSR, IRF1, ISG20, ITGA2B, KCNJ1, KCNJ2, KCNK3, KCNMB1, LCN2, LPA, LPL, LTB, LTBP3, SH2D1A, SMAD3, SMAD7, MC4R, MCL1, MEOX2, MET, MGP, MMP1,
MMP2, MMP7, MPZ, MT-CO1, MT-CO2, MTHFR, MYH7, NBL1, NHS, NOS2, NPY, NPR2, NPR3, NTRK1, NUCB2, OPRM1, OSM, PAPPA, SLC26A4, PF4, PGF, PIK3CA, PIK3CB, PIK3CD, PIK3CG,
PITX3, PLEK, PNMT, PON1, POU2AF1, PRB1, PRKAA1, PRKAA2, PRKAB1, MAPK1, PSPH, PTGDS, PTGER3, PTH, PTGS1, PTX3, RARRES2, RELA, RHAG, RNASE2, ROCK1, S100A8, SCD, CXCL5, CX3CL1,
SELE, SFRP1, SFRP5, SFTPC, SGCD, SLC2A4, SLC5A2, SLC6A2, SNCB, SNCG, SRC, SRI, SREBF1, STAR, SULT1A3, ABCC8, SYT1, TACR1, PRDX2, TEK, TERC, TFF3, TFRC, TG, TGM2,
TH, TIMP1, TM7SF2, TNNI3, TTN, SUMO1, VIP, VWF, ZFP36, IL1R2, PLA2G7, AIMP2, ARID1A, TNFSF11, RNMT, IL18R1, APLN, PHOX2B, SLC33A1, XPR1, KL, ROCK2, ADAMTS4, ADAMTS3, HERPUD1,
PCLAF, ABI1, EBI3, CEBPZ, PROCR, AHSA1, RAI1, HPSE, FASTK, SDS, ADAM29, CD160, CAPN10, SOX21, DCTN3, CHP1, SP140, PHB2, SIRT1, MMD, FLRT2, PANX1, PART1, RNF19A, POLDIP2,
FGF21, SLC17A5, B3GAT1, NALF2, CPS1-IT1, SENP1, ANGPTL4, AHSP, ADAM22, DYM, ANGPTL8, APOM, MAN1C1, ARID1B, CFAP97, HAMP, GORASP1, WNK1, FTO, CAMKMT, MAP9, DNAJC5, COL18A1, ABCC11, OPN4,
UCN3, NLRP3, APOA5, DCD, RBM45, PPARGC1B, SERPINA12, FFAR4, C1QTNF9, NANOS1, MCIDAS, ENHO, MIRLET7D, MIR130A, MIR200B, MIR26B, PLF, NPS, FIQTL1, ECSCR, MIR574, MIR596, MIR664A, MICOS10-NBL1, PGR-AS1,
MTCO2P12, LOC107987479
